Gene set: regulation of digestive system process
Species: Homo sapiens
Database: Harmonizome dataset GO Biological Process Annotations 2025
Description: Any process that modulates the frequency, rate or extent of a digestive system process, a physical, chemical, or biochemical process carried out by living organisms to break down ingested nutrients into components that may be easily absorbed and directed into metabolism. (Gene Ontology, GO_0044058)
Link: http://amigo.geneontology.org/amigo/term/GO:0044058
Set type: biological process
Association: gene-biological process associations from curated gene annotations
Measurement: association by literature curation

Genes (7):
- KCNQ1 (potassium voltage-gated channel subfamily Q member 1)
- FGF10 (fibroblast growth factor 10)
- OPRK1 (opioid receptor kappa 1)
- NEUROD1 (neuronal differentiation 1)
- EPB41 (erythrocyte membrane protein band 4.1)
- SCO2 (synthesis of cytochrome C oxidase 2)
- SGK1 (serum/glucocorticoid regulated kinase 1)
